# Alpha/Beta hydrolase fold

Organism: Homo sapiens
Source: Harmonizome dataset InterPro Predicted Protein Domain Annotations
Set type: protein domain
Association: protein-protein domain associations by sequence similarity to domain signatures
Measurement: association by computational motif search

Genes (119):
ESD, DPP9, YTHDC2, LIPM, NDRG3, ABHD1, EPHX1, TMEM53, PLA2G7, CMBL, SERAC1, LCAT, ABHD14B, ACHE, PPME1, ABHD15, APEH, ABHD8, FASN, AADACL2, DPP4, BAAT, EPHX4, NDRG2, ACOT4,
ABHD11, CES3, AADACL4, ABHD13, AFMID, TEX30, ABHD5, NDRG1, LIPE, LIPA, FAP, OLAH, AADAC, TG, FAM135B, NCEH1, DPP6, LIPK, ABHD10, FAM135A, NDRG4, RBBP9, ABHD4, LIPJ, LYPLAL1,
EPHX2, BCHE, NLGN2, TMCO4, PNLIPRP2, ACOT2, AADACL3, LYPLA1, LYPLA2, LIPG, PGAP1, ABHD16A, ABHD12, LIPH, PPT1, DAGLA, ACOT1, DPP8, LDAH, CES5A, LIPN, LIPC, PNLIP, ABHD17C, PREP,
PPT2, ABHD16B, ABHD18, BPHL, DPP7, ABHD3, ABHD17B, ABHD14A, SCPEP1, PNLIPRP3, KANSL3, SERHL2, ABHD17A, NLGN3, ABHD6, DPP10, ACOT6, LIPI, LPL, ABHD12B, PRSS16, PNLIPRP1, DAGLB, CES2, CTSA,
SPG21, EPHX3, PRCP, MGLL, MEST, OVCA2, CES4A, ARB2A, NLGN4X, PLA1A, ABHD2, CES1, NLGN4Y, LIPF, PAFAH2, CPVL, PLA2G15, PREPL, NLGN1

Link: https://www.ebi.ac.uk/interpro/entry/IPR029058
